Organism: Homo sapiens
Source: Harmonizome dataset GO Biological Process Annotations 2025
Set type: biological process
Association: gene-biological process associations from curated gene annotations
Measurement: association by literature curation

Genes (77):
- ABRAXAS2 (abraxas 2, BRISC complex subunit)
- ATXN3 (ataxin 3)
- ATXN3L (ataxin 3 like)
- BABAM2 (BRISC and BRCA1 A complex member 2)
- BRCC3 (BRCA1/BRCA2-containing complex subunit 3)
- CDK1 (cyclin dependent kinase 1)
- CYLD (CYLD lysine 63 deubiquitinase)
- JOSD1 (Josephin domain containing 1)
- JOSD2 (Josephin domain containing 2)
- MAGI1 (membrane associated guanylate kinase, WW and PDZ domain containing 1)
- OTUB1 (OTU deubiquitinase, ubiquitin aldehyde binding 1)
- OTUB2 (OTU deubiquitinase, ubiquitin aldehyde binding 2)
- OTUD1 (OTU deubiquitinase 1)
- OTUD3 (OTU deubiquitinase 3)
- OTUD4 (OTU deubiquitinase 4)
- OTUD5 (OTU deubiquitinase 5)
- OTUD6A (OTU deubiquitinase 6A)
- OTUD6B (OTU deubiquitinase 6B)
- OTUD7A (OTU deubiquitinase 7A)
- OTUD7B (OTU deubiquitinase 7B)
- OTULIN (OTU deubiquitinase with linear linkage specificity)
- OTULINL (OTU deubiquitinase with linear linkage specificity like)
- PRKN (parkin RBR E3 ubiquitin protein ligase)
- PSMD14 (proteasome 26S subunit, non-ATPase 14)
- SENP8 (SUMO peptidase family member, NEDD8 specific)
- SHMT2 (serine hydroxymethyltransferase 2)
- SPATA2 (spermatogenesis associated 2)
- STAMBP (STAM binding protein)
- STAMBPL1 (STAM binding protein like 1)
- TNFAIP3 (TNF alpha induced protein 3)
- UCHL1 (ubiquitin C-terminal hydrolase L1)
- UCHL3 (ubiquitin C-terminal hydrolase L3)
- UCHL5 (ubiquitin C-terminal hydrolase L5)
- USP1 (ubiquitin specific peptidase 1)
- USP11 (ubiquitin specific peptidase 11)
- USP12 (ubiquitin specific peptidase 12)
- USP13 (ubiquitin specific peptidase 13)
- USP14 (ubiquitin specific peptidase 14)
- USP15 (ubiquitin specific peptidase 15)
- USP17L2 (ubiquitin specific peptidase 17 like family member 2)
- USP17L24 (ubiquitin specific peptidase 17 like family member 24)
- USP18 (ubiquitin specific peptidase 18)
- USP19 (ubiquitin specific peptidase 19)
- USP2 (ubiquitin specific peptidase 2)
- USP20 (ubiquitin specific peptidase 20)
- USP21 (ubiquitin specific peptidase 21)
- USP22 (ubiquitin specific peptidase 22)
- USP24 (ubiquitin specific peptidase 24)
- USP25 (ubiquitin specific peptidase 25)
- USP27X (ubiquitin specific peptidase 27 X-linked)
- USP28 (ubiquitin specific peptidase 28)
- USP29 (ubiquitin specific peptidase 29)
- USP30 (ubiquitin specific peptidase 30)
- USP32 (ubiquitin specific peptidase 32)
- USP33 (ubiquitin specific peptidase 33)
- USP34 (ubiquitin specific peptidase 34)
- USP36 (ubiquitin specific peptidase 36)
- USP37 (ubiquitin specific peptidase 37)
- USP38 (ubiquitin specific peptidase 38)
- USP4 (ubiquitin specific peptidase 4)
- USP42 (ubiquitin specific peptidase 42)
- USP44 (ubiquitin specific peptidase 44)
- USP45 (ubiquitin specific peptidase 45)
- USP46 (ubiquitin specific peptidase 46)
- USP47 (ubiquitin specific peptidase 47)
- USP49 (ubiquitin specific peptidase 49)
- USP5 (ubiquitin specific peptidase 5)
- USP50 (ubiquitin specific peptidase 50)
- USP6 (ubiquitin specific peptidase 6)
- USP7 (ubiquitin specific peptidase 7)
- USP8 (ubiquitin specific peptidase 8)
- USP9X (ubiquitin specific peptidase 9 X-linked)
- USP9Y (ubiquitin specific peptidase 9 Y-linked)
- VCPIP1 (valosin containing protein interacting protein 1)
- YOD1 (YOD1 deubiquitinase)
- ZC3H12A (zinc finger CCCH-type containing 12A)
- ZRANB1 (zinc finger RANBP2-type containing 1)

Set: protein deubiquitination
The removal of one or more ubiquitin groups from a protein. (Gene Ontology, GO_0016579)
Link: http://amigo.geneontology.org/amigo/term/GO:0016579
